Gene list: Exc L5 Fezf2 Pkd2L1 (id:212)
Species: Homo sapiens
Database: Enrichr library HuBMAP ASCT plus B augmented w RNAseq Coexpression
Set type: marker genes of a cell type
Resource: https://hubmapconsortium.github.io/ccf-asct-reporter/

Genes (98):
- ABI3BP (ABI family member 3 binding protein)
- ADAM12 (ADAM metallopeptidase domain 12)
- ADAMTS12 (ADAM metallopeptidase with thrombospondin type 1 motif 12)
- ADAMTS5 (ADAM metallopeptidase with thrombospondin type 1 motif 5)
- ADAMTSL1 (ADAMTS like 1)
- APCDD1L (APC down-regulated 1 like)
- ARHGAP28 (Rho GTPase activating protein 28)
- ARHGAP29 (Rho GTPase activating protein 29)
- AXL (AXL receptor tyrosine kinase)
- BICC1 (BicC family RNA binding protein 1)
- BMPER (BMP binding endothelial regulator)
- BNC2 (basonuclin zinc finger protein 2)
- CALD1 (caldesmon 1)
- CAV2 (caveolin 2)
- CC2D2A (coiled-coil and C2 domain containing 2A)
- CCBE1 (collagen and calcium binding EGF domains 1)
- CCDC80 (coiled-coil domain containing 80)
- CDH11 (cadherin 11)
- CDH13 (cadherin 13)
- CHST3 (carbohydrate sulfotransferase 3)
- CLMP (CXADR like cell adhesion molecule)
- COL12A1 (collagen type XII alpha 1 chain)
- COL1A1 (collagen type I alpha 1 chain)
- COL1A2 (collagen type I alpha 2 chain)
- COL4A1 (collagen type IV alpha 1 chain)
- COL6A3 (collagen type VI alpha 3 chain)
- COL8A1 (collagen type VIII alpha 1 chain)
- CRIM1 (cysteine rich transmembrane BMP regulator 1)
- DCN (decorin)
- DIO2 (iodothyronine deiodinase 2)
- DLC1 (DLC1 Rho GTPase activating protein)
- DOCK7 (dedicator of cytokinesis 7)
- DSEL (dermatan sulfate epimerase like)
- ECM2 (extracellular matrix protein 2)
- FAP (fibroblast activation protein alpha)
- FAT4 (FAT atypical cadherin 4)
- FBLN1 (fibulin 1)
- FBN1 (fibrillin 1)
- FER (FER tyrosine kinase)
- FGF2 (fibroblast growth factor 2)
- FKBP14 (FKBP prolyl isomerase 14)
- FLRT2 (fibronectin leucine rich transmembrane protein 2)
- FN1 (fibronectin 1)
- FSTL1 (follistatin like 1)
- GJC1 (gap junction protein gamma 1)
- GPX8 (glutathione peroxidase 8 (putative))
- GREM1 (gremlin 1, DAN family BMP antagonist)
- HAS2 (hyaluronan synthase 2)
- INTU (inturned planar cell polarity protein)
- ITGA11 (integrin subunit alpha 11)
- ITGBL1 (integrin subunit beta like 1)
- LAMA4 (laminin subunit alpha 4)
- LOX (lysyl oxidase)
- LOXL2 (lysyl oxidase like 2)
- LPP (LIM domain containing preferred translocation partner in lipoma)
- MAMDC2 (MAM domain containing 2)
- MCFD2 (multiple coagulation factor deficiency 2, ER cargo receptor complex subunit)
- MFAP5 (microfibril associated protein 5)
- MSRB3 (methionine sulfoxide reductase B3)
- MYLK (myosin light chain kinase)
- NAV1 (neuron navigator 1)
- NAV3 (neuron navigator 3)
- NEDD4 (NEDD4 E3 ubiquitin protein ligase)
- NEGR1 (neuronal growth regulator 1)
- NEXN (nexilin F-actin binding protein)
- NID2 (nidogen 2)
- NLRP10 (NLR family pyrin domain containing 10)
- NNMT (nicotinamide N-methyltransferase)
- OSMR (oncostatin M receptor)
- P4HA3 (prolyl 4-hydroxylase subunit alpha 3)
- PAPPA (pappalysin 1)
- PEAK1 (pseudopodium enriched atypical kinase 1)
- PHLDB2 (pleckstrin homology like domain family B member 2)
- PLA2R1 (phospholipase A2 receptor 1)
- PLOD2 (procollagen-lysine,2-oxoglutarate 5-dioxygenase 2)
- PPP2R3A (protein phosphatase 2 regulatory subunit B''alpha)
- PRDM5 (PR/SET domain 5)
- PRRX1 (paired related homeobox 1)
- PSG1 (pregnancy specific beta-1-glycoprotein 1)
- PSG5 (pregnancy specific beta-1-glycoprotein 5)
- PTGIS (prostaglandin I2 synthase)
- PTPN14 (protein tyrosine phosphatase non-receptor type 14)
- PYGO1 (pygopus family PHD finger 1)
- RASSF8 (Ras association domain family member 8)
- RBMS2 (RNA binding motif single stranded interacting protein 2)
- RBMS3 (RNA binding motif single stranded interacting protein 3)
- RNF217 (ring finger protein 217)
- SCHIP1 (schwannomin interacting protein 1)
- SCUBE3 (signal peptide, CUB domain and EGF like domain containing 3)
- SLIT3 (slit guidance ligand 3)
- SRGAP1 (SLIT-ROBO Rho GTPase activating protein 1)
- SVEP1 (sushi, von Willebrand factor type A, EGF and pentraxin domain containing 1)
- TFPI (tissue factor pathway inhibitor)
- TGFB1I1 (transforming growth factor beta 1 induced transcript 1)
- TWIST2 (twist family bHLH transcription factor 2)
- UGGT2 (UDP-glucose glycoprotein glucosyltransferase 2)
- VGLL3 (vestigial like family member 3)
- WTIP (WT1 interacting protein)
